GO term: spindle assembly involved in female meiosis
Species: Rattus norvegicus
Database: Gene Ontology annotations
Description: The aggregation, arrangement and bonding together of a set of components to form the spindle during a meiotic cell cycle in females. An example of this is found in Drosophila melanogaster.
Identifier: GO:0007056
Parent terms: is a meiotic spindle assembly; part of female meiotic nuclear division
Child terms with annotated genes: spindle assembly involved in female meiosis I (5)
Aspect: biological process
Evidence codes: IEA electronic annotation; ISO sequence orthology; ISS sequence or structural similarity

Genes annotated directly (8):
- Septin1 (septin 1): acts upstream of or within, ISO
- Ska2 (spindle and kinetochore associated complex subunit 2): involved in, ISS; ISO
- Dcaf13 (DDB1 and CUL4 associated factor 13): involved in, IEA; ISO
- Wapl (WAPL cohesin release factor): acts upstream of or within, ISO
- Ddb1 (damage-specific DNA binding protein 1): involved in, ISO
- Ska1 (spindle and kinetochore associated complex subunit 1): involved in, ISS; ISO
- Pten (phosphatase and tensin homolog): involved in, ISO
- Ska3 (spindle and kinetochore associated complex subunit 3): involved in, ISS; IEA; ISO

Further genes annotated to more specific terms (5):
Aurka, Ccnb2, Cenpe, Fbxo5, Ndc80
